DG(22:1n9/0:0/20:2n6)
Homo sapiens, Harmonizome dataset HMDB Metabolites of Enzymes

Link: http://www.hmdb.ca/metabolites/HMDB56255
Set type: metabolite
Association: protein-metabolite associations by manual literature curation
Measurement: association by literature curation

Genes (108):
PRKCB, PLCB1, RASGRP1, TRPC3, PITPNM1, CDC42BPA, PLCB3, DGKH, PLCH2, KSR2, PNPLA3, VAV2, CDC42BPB, DGKE, VAV3, SGMS1, RASSF1, ARHGAP45, PLCG2, PLEKHM1, TNS2, PNLIP, TRPC6, PLPP1, UNC13B,
MOGAT1, RASGRP4, KSR1, PRKCZ, DGKD, MYO9B, PRKD2, LIPF, DGKG, LIPE, PRKCA, PLCG1, RAF1, AWAT1, PRKCD, PLPP3, GAL3ST1, LPL, MOGAT2, PNPLA2, ARHGAP29, SLC27A1, DAGLA, DGKQ, PLEKHM3,
DGAT2L6, AWAT2, PLCD4, PLCD3, PRKCI, PNLIPRP3, CEL, PLCE1, SGMS2, LIPC, PNLIPRP1, BRAF, DGKI, PGS1, ARAF, PLCZ1, PLPP2, PNPLA4, ROCK2, DEF8, UNC13A, DAGLB, DGKK, UNC13C, DGKB,
MOGAT3, PLCH1, PRKCG, DGAT1, ARHGEF2, CDC42BPG, PRKCE, CDS2, LIPG, STAC3, GMIP, ARHGEF28, CDIPT, CDS1, PRKD3, RAPGEF2, RASGRP2, PRKD1, PLCB2, ROCK1, AGK, CIT, AKAP13, PLCD1, CHPT1,
DGAT2, PRKCH, PCYT1A, PRKCQ, DGKA, PNLIPRP2, TRPC7, PLCB4
